CD4+CD25+ regulatory T cell, Peripheral blood
Homo sapiens, CellMarker 2.0

Cell Ontology: CL:0000792
Tissue: Peripheral blood
Condition: normal

Marker genes (4):
- PTPRC (protein tyrosine phosphatase receptor type C): reported as CD45; company (PMID )
- CD4 (CD4 molecule): company (PMID )
- CD3: company (PMID )
- IL2RA (interleukin 2 receptor subunit alpha): reported as CD25; company (PMID )
